GO term: eukaryotic translation initiation factor 3 complex, eIF3m
Species: Bos taurus
Database: Gene Ontology annotations
Description: An eukaryotic translation initiation factor 3 complex that contains the PCI-domain protein eIF3m.
Identifier: GO:0071541
Synonyms: eIF3m-containing eukaryotic translation initiation factor 3 complex
Parent terms: is a eukaryotic translation initiation factor 3 complex
Aspect: cellular component
Evidence codes: IBA biological aspect of ancestor; IEA electronic annotation

Genes annotated directly (2):
- EIF3F (eukaryotic translation initiation factor 3 subunit F): part of, IBA; IEA
- EIF3I (eukaryotic translation initiation factor 3 subunit I): part of, IBA

Genes annotated directly: part of, IEA (5):
- EIF3D (eukaryotic translation initiation factor 3 subunit D)
- EIF3CL (eukaryotic translation initiation factor 3, subunit C-like)
- EIF3B (eukaryotic translation initiation factor 3 subunit B)
- EIF3M (eukaryotic translation initiation factor 3 subunit M)
- EIF3A (eukaryotic translation initiation factor 3 subunit A)
